Organism: Schizosaccharomyces pombe
Source: PomBase single-locus phenotype annotations

Genes whose perturbation gives this phenotype (1):
- ste11 (DNA-binding transcription factor Ste11): ste11+ (wild_type, Overexpression, reporter gene assay) PMID:7975894

Phenotype: increased transcription from TR box
A cellular process phenotype observed in the vegetative growth phase of the life cycle in which transcription from a promoter that contains one or more TR boxes occurs to a greater extent than normal.
Identifier: FYPO:0005662
Parent terms: is a increased transcription during vegetative growth
